Organism: Homo sapiens
Source: Rat Genome Database disease ontology annotations
Evidence codes: IAGP association of genotype and phenotype

Genes annotated directly (1):
- CDAN1 (codanin 1): IAGP from ClinVar; IAGP from ClinVar PMID:12434312; IAGP from ClinVar PMID:25741868; 2 more

Further genes annotated to more specific terms (1):
- CDIN1 (CDAN1 interacting nuclease 1)

Disease: congenital dyserythropoietic anemia type I
A congenital dyserythropoietic anemia characterized by autosomal recessive inheritance of macrocytic anemia, ineffective erythropoiesis, and secondary hemochromatosis.
Identifier: DOID:0111396
Synonyms: CDA1; CDA I; CDA type 1; CDA type I; Congenital dyserythropoietic anaemia type 1; congenital dyserythropoietic anaemia type I
Parent terms: is a congenital dyserythropoietic anemia
Child terms with annotated genes: congenital dyserythropoietic anemia type Ib (1); congenital dyserythropoietic anemia type Ia (1)
